hypomyelinating leukodystrophy 9
Danio rerio, Alliance of Genome Resources disease annotations

A hypomyelinating leukodystrophy characterized by delayed psychomotor development, spasticity, and nystagmus starting in the first year of life that has material basis in compound heterozygous mutation in the RARS gene on chromosome 5q34.

Identifier: DOID:0060791
Synonyms: HLD9; RARS1-RELATED CONDITION; RARS-related autosomal recessive hypomyelinating leukodystrophy; RARS-RELATED DISORDERS
Parent terms: is a autosomal recessive disease; is a hypomyelinating leukodystrophy
Evidence codes: IEA electronic annotation

Associated genes (1):
- rars1 (arginyl-tRNA synthetase 1): implicated via orthology, IEA based on RARS1 (Hsa)
